Organism: Saccharomyces cerevisiae S288C
Source: Saccharomyces Genome Database phenotype annotations

Genes whose perturbation gives this phenotype (34):
- ARG1 (argininosuccinate synthase): null, heterozygous diploid, systematic mutation set PMID:14718172
- ATG39 (Atg39p): null, heterozygous diploid, systematic mutation set PMID:14718172
- BDF1 (chromatin-binding protein BDF1): null, heterozygous diploid, systematic mutation set PMID:14718172
- CDC31 (centrin): null, heterozygous diploid, systematic mutation set PMID:14718172
- CIR2 (electron-transferring-flavoprotein dehydrogenase): null, heterozygous diploid, systematic mutation set PMID:14718172
- DED81 (asparagine--tRNA ligase DED81): null, heterozygous diploid, systematic mutation set PMID:14718172
- DIA4 (putative serine--tRNA ligase DIA4): null, heterozygous diploid, systematic mutation set PMID:14718172
- DRE2 (electron carrier DRE2): null, heterozygous diploid, systematic mutation set PMID:14718172
- FAS1 (tetrafunctional fatty acid synthase subunit FAS1): null, heterozygous diploid, systematic mutation set PMID:14718172
- GCD1 (translation initiation factor eIF2B subunit gamma): null, heterozygous diploid, systematic mutation set PMID:14718172
- GCD2 (translation initiation factor eIF2B subunit delta): null, heterozygous diploid, systematic mutation set PMID:14718172
- GSP1 (Ran GTPase GSP1): null, heterozygous diploid, systematic mutation set PMID:14718172
- HTZ1 (histone H2AZ): null, heterozygous diploid, systematic mutation set PMID:14718172
- LPX2 (Lpx2p): null, heterozygous diploid, systematic mutation set PMID:14718172
- MSS18 (Mss18p): null, heterozygous diploid, systematic mutation set PMID:14718172
- OSH6 (oxysterol-binding protein OSH6): null, heterozygous diploid, systematic mutation set PMID:14718172
- PBI1 (Pbi1p): null, heterozygous diploid, systematic mutation set PMID:14718172
- POP1 (ribonuclease P/MRP protein subunit POP1): null, heterozygous diploid, systematic mutation set PMID:14718172
- POP3 (Pop3p): null, heterozygous diploid, systematic mutation set PMID:14718172
- POP4 (RNase P/RNase MRP complex subunit): null, heterozygous diploid, systematic mutation set PMID:14718172
- PRY2 (sterol-binding protein): null, heterozygous diploid, systematic mutation set PMID:14718172
- PSD1 (phosphatidylserine decarboxylase 1): null, heterozygous diploid, systematic mutation set PMID:14718172
- RHO5 (Rho family GTPase RHO5): null, heterozygous diploid, systematic mutation set PMID:14718172
- RIT1 (tRNA A64-2'-O-ribosylphosphate transferase): null, heterozygous diploid, systematic mutation set PMID:14718172
- SIN3 (transcriptional regulator SIN3): null, heterozygous diploid, systematic mutation set PMID:14718172
- TEF4 (translation elongation factor EF1B gamma): null, heterozygous diploid, systematic mutation set PMID:14718172
- TIM18 (Tim18p): null, heterozygous diploid, systematic mutation set PMID:14718172
- TOA1 (transcription initiation factor IIA large subunit): null, heterozygous diploid, systematic mutation set PMID:14718172
- TRE2 (putative zinc metalloprotease): null, heterozygous diploid, systematic mutation set PMID:14718172
- TRK1 (Trk1p): null, heterozygous diploid, systematic mutation set PMID:14718172
- VPS29 (retromer subunit VPS29): null, heterozygous diploid, systematic mutation set PMID:14718172
- YCR006C (uncharacterized protein): null, heterozygous diploid, systematic mutation set PMID:14718172
- YHC1 (Yhc1p): null, heterozygous diploid, systematic mutation set PMID:14718172
- YOL050C: null, heterozygous diploid, systematic mutation set PMID:14718172

Phenotype: resistance to chemicals: decreased (sulfinpyrazone)
Parent terms: is a resistance to chemicals: decreased
